Organism: Homo sapiens
Source: Harmonizome dataset GeneRIF Biological Term Annotations
Set type: biological term
Association: gene-biological term associations from literature-supported statements describing functions of genes
Measurement: association by literature curation

Genes (14):
CCR5, IL22, IL17F, IL10, CPB2, CST2, PTPN22, TRAF3IP2, IL17A, IL18, IFNG, RASGRP1, STAT1, CARD9

Gene list: mucocutaneous
